microRNA set: NONHSAG037085
Species: Homo sapiens
Database: miEAA, NPInter precursor

microRNAs (1):
hsa-mir-107
